deoxyribodipyrimidine photo-lyase activity
Arabidopsis thaliana, Gene Ontology annotations

Catalysis of the reaction: cyclobutadipyrimidine (in DNA) = 2 pyrimidine residues (in DNA). This reaction represents the reactivation of irradiated DNA by light.

Identifier: GO:0003904
Synonyms: CPD photolyase activity; deoxyribodipyrimidine photolyase activity
Parent terms: is a DNA photolyase activity
Aspect: molecular function
Evidence codes: IBA biological aspect of ancestor; IEA electronic annotation

Genes annotated directly (1):
- PHR1: enables, IEA; IBA

Genes annotated directly: enables, IBA (5):
- CRY1 (cryptochrome 1)
- CRY2 (cryptochrome 2)
- CRY3 (cryptochrome 3)
- PHR2 (photolyase/blue-light receptor 2)
- UVR3 (DNA photolyase family protein)
